Transcription factor: ZNF69 (zinc finger protein 69)
Species: Homo sapiens
Database: DoRothEA, low-confidence levels D and E
Confidence scale: A (highest, curated) to E (lowest, predicted from motifs or co-expression)

Confidence E, positive mode of regulation (257):
BCAT2, USP40, GPHRB, KIF12, LPXN, ABHD3, IL17RB, ZFP3, ABHD15, TMEM44, CTNS, PHKA2, SLC37A4, DIS3L, ZMYND8, GPT, KLHDC10, SLC15A2, GPR34, C1orf115, SPMIP4, TMEM139, DENND10, LPIN3, EPOR,
KLC4, PRICKLE4, SNX14, RELB, SOX13, MTFR1L, TK2, BRI3BP, CLCN2, SYCP2, ANKEF1, CRACR2B, OPRL1, APPL2, RAB29, GMNN, JKAMP, NAMPT, HNMT, RALGPS1, ICA1, MAN2B1, ZNF429, SNRNP35, ARLN,
ACTMAP, IVD, PON2, COQ10A, HMGCL, LRRC45, KLHL22, PGAP3, ARSD, TRUB2, HEXIM2, POLN, ZNF396, SLC9D1, GALNT7, PCCA, SLC27A1, PLEKHA6, BEND7, RHEX, DOK1, C3orf18, FBXL8, MTRES1, ACAD10,
TST, STMN1, ELMOD3, EPRS1, ACSF2, FZD4, PROCA1, PTPN18, IQCE, TMEM63A, CASP6, C11orf96, TMCO4, REPS2, BDH1, PAK4, IRF4, ZNF439, C5orf63, SUOX, ZSWIM7, MTMR4, TBC1D13, HIP1R, SFXN2,
THEM4, COG8, CACFD1, STPG3, SEMA4G, PRODH, ADHFE1, DUSP28, SMUG1, SH3YL1, DOLPP1, ADCK5, ZDHHC4, STXBP2, SEC22C, P2RX4, BKGD, VSIG10, SLC33A2, ERI2, TAF8, NFATC2IP, CDK5RAP3, ORMDL1, HECTD3,
IP6K2, PCBD2, LSS, ZNF552, MTRF1, NUDT14, DNAJC28, ABAT, EPN3, TTLL6, LDAH, HMGN3, GDPGP1, PGPEP1, MEGF8, EVI2B, TRMT2B, PRORP, SLC29A2, SELENBP1, ZKSCAN1, ATP7B, VIPR1, MECOM, ZNF652,
TEX264, MCRIP2, NEIL1, ACSS2, PEX11A, PDP2, HEXD, DSN1, CPTP, PALM3, PPP1R26, BPHL, DHTKD1, STRBP, CCDC68, PMM1, NEK8, HCAR1, IFT80, SAMD12, TCEA3, ZNF664, SAMD13, PGBD4, TMEM223,
CC2D1B, ESRP2, TAF6L, MGAT4B, SIRT5, GCDH, YBX3, KATNAL2, GPR137C, CLN3, STK36, TMEM164, ARRDC1, SHMT1, PIGV, SLC25A16, ST3GAL6, SIGLEC8, TRPT1, ASL, C22orf46P, GSTZ1, FAM47E, MGME1, SPHK2,
ST3GAL5, DGCR6, ZDHHC23, C8orf82, TRIM56, XKR8, CHKA, HYKK, RNF170, FAAH, MAVS, PHETA1, ZNF594, ZNF33B, CCDC92, VMAC, NLRX1, KCNMB3, APH1B, SYNE4, MCCC1, PANK1, NOXA1, DAPK1, HID1,
TMEM80, TGOLN2, PHF7, GNG7, TMEM86A, MSN, PC, SLC38A11, DCAF11, PELO, ACOT13, RETREG3, COA3, NUDT5, JRK, ZNF763, NAPEPLD, ANAPC5, KIAA0319L, GHDC, NCAPD2, CYP20A1, ZNF440, ACAA1, TRPM4,
ADI1, ADCY6, FMO5, GSTO2, CHDH, LZTS3, SLC12A9
